Gene set: STAT5-23275557-MAMMARY-EPITHELIUM-MOUSE
Species: Mus musculus (genes given as human orthologs)
Database: Harmonizome dataset ChEA Transcription Factor Binding Site Profiles
Study: PMID:23275557
Set type: transcription factor binding site profile
Association: gene-transcription factor binding site profile associations from low-throughput or high-throughput transcription factor functional studies
Measurement: association by data aggregation

Genes (1065):
AARS1 AASDHPPT ABHD11 ABHD14B ABHD17B ABRACL ACADL ACADSB ACAT1 ACCS ACKR3 ACOT1 ACP3 ACSS1 ACTN2 ACVR2B ADAMTS5 ADAMTS6 ADAMTSL3 ADCK1 ADGRF1 ADHFE1 ADIG ADIPOR2 AFTPH
AGAP1 AGMO AHSA2P AIG1 AJUBA AKAP10 ALDH18A1 ALDH3A2 ALDH3B1 ALDH9A1 ALDOC ALPK1 AMIGO3 ANK3 ANKK1 ANKLE2 ANKRD10 ANKRD22 ANKZF1 AP1G1 APOBR AQP9 ARF3 ARF6 ARG1
ARHGAP11A ARHGAP21 ARHGAP28 ARHGAP32 ARHGAP8 ARHGEF10L ARHGEF16 ARHGEF19 ARHGEF38 ARHGEF5 ARID5A ARIH1 ARL1 ARL5B ARPC1B ASAH1 ASPN ASPNAT ATAD2 ATF4 ATF6 ATG10 ATG16L1 ATG9A ATMIN
ATP2C1 ATP6V0A2 ATP6V1B2 ATP8B1 ATPSCKMT ATRNL1 ATXN7L1 AUP1 B3GALT5 BANP BARD1 BCL6 BCLAF1 BDH1 BIRC3 BMF BOD1L1 BRME1 BRPF1 BSDC1 BTN2A2 C11orf24 C11orf52 C19orf25 C1orf116
C1QA C2CD3 C8orf48 C9orf152 C9orf85 CA13 CACFD1 CAD CALM3 CALML3 CAMTA1 CAPRIN2 CAPSL CARD6 CARD9 CASP12 CASP4 CASP8 CAST CAV2 CBL CBLC CC2D1A CCDC122 CCDC32
CCDC59 CCDC74A CCL2 CCM2 CCNB2 CCNL1 CCT5 CD14 CD2AP CD72 CD9 CDC27 CDCP2 CDHR1 CDK5RAP1 CDK7 CDKN1A CEACAM20 CEBPD CEPT1 CFAP100 CHDH CHEK2 CHKA CIAO2A
CISH CITED4 CLASP2 CLCA2 CLCC1 CLDN12 CLDN7 CLDN8 CLIC4 CLK1 CLPTM1L CLPX CLTC CMC1 CMTM5 CMTM6 CMTM8 CMYA5 CNDP2 CNGA4 CNOT4 CNOT6 CNP CNST COL16A1
COL24A1 COMMD7 COMMD9 COQ8A CORO2A COX5A COX6C CP CPNE8 CPSF2 CPSF4L CPTP CR1L CRACR2B CREB3 CREB5 CREBRF CRIP2 CRIP3 CRLS1 CRPPA CSF2RB CSN1S1 CSN1S2AP CSN1S2BP
CSN2 CSN3 CSTF3 CTPS1 CTSC CTSH CUTA CX3CL1 CYB561 CYB5B CYP1B1 CYP2F1 CYP39A1 CYP4A11 CYP4F11 CZIB DBP DCAF1 DCAF12 DCAF4 DCLK1 DCP1A DCPH1 DCPS DDX20
DDX39B DDX51 DDX52 DENND6B DEPTOR DGKA DHRS13 DHX35 DHX58 DMAC1 DNAAF3 DNAJC16 DNAJC2 DNAJC6 DOK4 DPF3 DPH3 DPM3 DPP6 DRAM2 DSG2 DTNA DXO EAF2 ECHDC3
ECM2 EDN2 EEF1E1 EFS EHD1 EHD4 EHHADH EIF2AK2 EIF4E EIF4EBP1 EIF5A ELF3 ELOC ELOVL1 ELOVL6 ELP5 EML1 EMP1 ENPP3 EPHA8 ERBIN ERGIC1 ESF1 ESRP2 ETV6
EXOC7 EXOSC6 EXPH5 EXTL1 FAF1 FAM114A1 FAM156A FAM167B FAM168A FAM20A FAM241A FARSB FAS FASTK FAT4 FBXL20 FBXO33 FCRLB FEM1C FERMT1 FES FEZ2 FGFBP1 FITM2 FKBP11
FLNB FLT3LG FLVCR1 FMO2 FN3K FPGS FRK FUNDC2 FYB1 FZD7 GAB1 GABARAP GALNT3 GARRE1 GBP2 GBP3 GBP5 GBP6 GBP7 GDF5 GDI2 GFOD2 GGCT GGPS1 GLYCAM1
GM2A GMDS GMPPB GNA14 GOLGA7 GORASP2 GPM6B GPR137 GPR155 GPR180 GPR55 GPRC5C GPRIN3 GPX1 GRAMD1B GRHL2 GRHL3 GRK1 GSDMC GSTA3 GTF2A2 GTF2B GTF2H4 GTF3C2 GULP1
H4C16 H6PD HDAC1 HDDC2 HEPHL1 HERC3 HEXIM1 HGD HIBCH HLA-A HMGCLL1 HMGXB3 HMOX2 HNRNPC HNRNPH1 HNRNPR HOOK2 HOPX HR HSCB HSD17B7 HSD3B7 HSPA13 HSPBP1 HTRA2
IBA57 IBTK ICA1 ID2 IER3 IFI35 IFNAR2 IFNLR1 IFT20 IFT43 IFT80 IGFALS IGSF5 IGSF6 IGSF9 IKZF2 IKZF4 IKZF5 IL10RB IL13RA2 IL15 IL15RA IL17RB IL17RE IL18BP
IL18R1 IL18RAP IL33 IL34 IL36G IL36R IL6R INO80C INPP1 INPP4B INTS11 INTS4 IPO11 IPO5 IPO8 IQCK IRF1 IRF2 IRF9 IRGM ISCA2 ITGA1 ITGB5 ITPKA IVNS1ABP
JKAMP KATNB1 KBTBD13 KBTBD3 KCNIP3 KCNJ8 KCNK6 KDSR KHSRP KIAA1191 KLF6 KLF9 KLHDC7A KLHL28 KLHL33 KLK3 KNTC1 KPNA1 KYAT1 L3HYPDH LACC1 LALBA LAMA4 LAMTOR2 LARGE2
LARP1 LARP4 LBP LCN2 LCP1 LDLRAD3 LGALS12 LGALS8 LIMS1 LIPK LMBR1 LMNA LMO4 LNPEP LOC101928761 LPGAT1 LPO LPP LRCH3 LRRC49 LSM4 LTF LYN LYPLA2 LYZL4
MAFF MAP3K6 MAPK14 MAPK4 MAVS MBD2 MBD5 MBNL2 MDFIC MDGA2 MDM2 MED17 MED18 METTL1 METTL13 METTL22 MFGE8 MFSD12 MIA2 MIMS2 MIR145 MIRLET7B MITD1 MLKL MLXIP
MLYCD MOB3B MOB3C MOCS2 MON1A MOS MR1 MRPL22 MRPL30 MS4A6A MSRB1 MSTO1 MTF2 MTFP1 MTMR10 MUC1 MUC15 MVB12B MX2 MYADM MYBL2 MYD88 MYL4 MYRF N4BP2
N4BP3 NAA30 NAGA NAGK NAIP NAMPT NARS2 NAV3 NBR1 NDUFAF5 NDUFS4 NDUFV1 NEK7 NEU2 NFIB NFXL1 NGEF NIPAL2 NISCH NLRX1 NMI NNT NOC4L NOD1 NOD2
NOP53 NOS1AP NPAS2 NPC2 NR4A2 NREP NRP1 NRROS NSD3 NSUN4 NUDT7 NUMB NUP153 NUP88 NUPR1 NWD1 ODC1 OGN OIT3 OLAH OLFM4 OMD OPLAH OPRPN OR10G2
ORAI1 ORC3 ORC4 OSBPL1A OSBPL7 OTOP1 OXNAD1 P2RX7 P3H2 PAFAH2 PALS1 PAN2 PANK3 PANX3 PAPOLA PARP14 PARP16 PARP8 PBK PCBP4 PCCB PCDH1 PCDH12 PCF11 PCGF5
PCTP PDE9A PDGFD PDHA1 PDIK1L PDSS1 PDZK1IP1 PELO PER1 PER3 PERP PEX16 PFKFB2 PGLYRP1 PHETA1 PHETA2 PHIP PHLDA1 PHTF1 PHYHD1 PI4KB PICALM PIGR PIK3C2A PIK3C2G
PIK3CB PIK3R1 PILRB PINK1 PINX1 PIP5K1A PIPOX PIR PKN1 PLA2G2F PLA2G4A PLCB2 PLCL1 PLCXD2 PLEKHA6 PLEKHF2 PLEKHG6 PLEKHH3 PLEKHM1 PLEKHS1 PLET1 PLIN2 PLK2 PLPBP PLSCR1
PLSCR2 PLXNB1 PMM2 PMP22 PNPO PNRC1 POC5 POGLUT3 POLD3 POLG POLG2 POLI POLR1G POLR1H POLR1HASP POLR3A POT1 PPARD PPIL6 PPM1K PPME1 PPP1R12C PPP1R15B PPP1R3B PPP2R5B
PRAG1 PRAMEF8 PRELID2 PRKAR2B PRKCH PRLR PRMT1 PRMT6 PRODH PROK1 PROM2 PRPF31 PRRC2C PSMB10 PSMB8 PSMC2 PSMC6 PSMD3 PSMD4 PSME2 PTAFR PTK2B PTPN2 PTPN4 PTPRK
PUM3 PYCARD PYGB PYM1 PZP QNG1 R3HCC1L RAB10 RAB25 RAB3IP RAB5A RAB5IF RABGEF1 RACK1 RALBP1 RALY RAP1B RAPGEF2 RAPGEF3 RARS2 RASEF RASGRP1 RASSF4 RASSF9 RBM25
RBM27 RBM47 RBMS1 RCAN3 REEP5 REPIN1 RESF1 RETREG1 REXO2 REXO4 RGMB RGP1 RGS14 RHBDF1 RHBDL2 RHOC RIMOC1 RIOK2 RIPK1 RLIM RMI2 RNASE1 RNASEL RNF130 RNF141
RNF31 RORC RPAIN RPL7L1 RPRD2 RPS3 RPTOR RRAGA RRN3 RRP15 RSBN1 RSRC2 RTN4 RWDD1 S100A8 S100PBP SAA1 SACK1A SAMHD1 SASH1 SAT1 SBNO2 SCARNA6 SCD SCG5
SDCBP2 SEC61G SECTM1 SELENBP1 SELENOP SEMA3C SEMA3E SEMA6A SERPINA11 SERPINB5 SERPINB6 SERPINE1 SERTAD3 SERTAD4 SF3B6 SFT2D2 SFTPD SGK2 SH2B2 SHB SHISA4 SHMT1 SHQ1 SIPA1L2 SIPA1L3
SKI SLC15A2 SLC16A14 SLC1A4 SLC1A6 SLC22A1 SLC22A5 SLC25A10 SLC25A27 SLC25A29 SLC25A30 SLC25A35 SLC25A42 SLC27A1 SLC2A9 SLC30A2 SLC31A2 SLC35A3 SLC35E4 SLC37A1 SLC38A10 SLC38A7 SLC39A8 SLC41A2 SLC44A3
SLC50A1 SLC5A1 SLC5A12 SLC5A5 SLC5A6 SLC66A2 SLC67A2 SLC6A18 SLC75A1 SLC7A11 SLC7A4 SLC9A4 SLCO2A1 SLCO4C1 SMAD5 SMC4 SMC6 SMPD2 SNAP23 SND1 SNF8 SNORA31 SNORD15A SNORD15B SNORD71
SNORD95 SNORD96A SNRNP27 SNRNP35 SNTB1 SNX3 SOCS1 SOCS2 SOCS3 SOD1 SPARC SPEF2 SPINT1 SPPL2A SPTLC2 SPTLC3 SPTY2D1 SRD5A3 ST3GAL3 ST3GAL4 ST6GALNAC1 ST6GALNAC3 STAC2 STAMBPL1 STAP2
STARD3 STARD5 STAT1 STAT2 STAT3 STC1 STC2 STEAP4 STING1 STK11 STK24 STK40 STOX2 STRADA STX16 STX18 STXBP3 STXBP6 SUGCT SYNCRIP SYNE4 SYPL1 SYT8 SYTL1 SYTL4
TAB3 TACR3 TAF4B TALDO1 TARS1 TATDN2 TBC1D13 TBC1D4 TBC1D5 TBC1D8 TBKBP1 TCAF2 TCEANC2 TCF3 TCN2 TEAD1 TEAD4 TEFM TEX2 TFAP2C TFAP4 TFPT TGM1 THBD THOC1
TIAL1 TIMM44 TIPE3 TJP2 TKT TLN1 TLR3 TLR4 TMBIM6 TMED5 TMEM109 TMEM120A TMEM144 TMEM168 TMEM177 TMEM184A TMEM186 TMEM204 TMEM220 TMEM248 TMEM268 TMEM37 TMEM59 TMOD3 TMPRSS13
TMTC2 TNC TNFAIP1 TNFRSF11A TNFRSF19 TNFSF15 TNFSF8 TNIK TNKS2 TNNC1 TOGARAM1 TPD52L1 TPP2 TPT1 TRABD TRAF1 TRAF6 TRAIP TRAM2 TRDMT1 TREX1 TRIB3 TRIM15 TRIM36 TRIM55
TRIM6 TRIM72 TRIP10 TRIP11 TRNT1 TSC22D4 TSKU TSPAN8 TSPYL1 TTC22 TTPA TUBA1C TUBA4A TULP3 TXLNA TXLNB UAP1L1 UBASH3B UBE2G2 UBP1 UBXN7 UCP3 UGDH UPB1 UPK2
UQCRC2 USB1 USP25 USP38 USP46 USP6NL USPL1 VAMP4 VARS1 VGLL4 VPS13B VPS26C VPS53 VPS72 VSTM5 VTA1 VWA5A VXN WAC WDR11 WDSUB1 WFDC2 WFDC3 WHR1 WIPF1
WWOX XDH XK YARS1 YARS2 YIPF7 ZBP1 ZBTB10 ZBTB34 ZBTB39 ZC3HC1 ZDHHC7 ZFP28 ZFP36L1 ZFP36L2 ZNF112 ZNF180 ZNF202 ZNF253 ZNF292 ZNF317 ZNF324 ZNF354A ZNF366 ZNF395
ZNF43 ZNF48 ZNF565 ZNF595 ZNF598 ZNF609 ZNF652 ZNF7 ZNF703 ZNF706 ZNF93 ZNG1A ZSCAN10 ZSCAN18 ZYX
